Organism: Homo sapiens
Source: MSigDB 2026.2.Hs, Human Phenotype Ontology

Members (96):
SORD, SBF1, MTMR14, TTN, FGD4, VCP, GNE, JPH1, PNKP, TDP1, KIF1A, PMP2, DYSF, TPM3, ADSS1, DDHD2, HK1, MT-ATP6, GYG1, COQ7, WARS1, ABCD3, SMPX, ATL1, CCND1,
EGR2, NOTCH2NLC, SECISBP2, MTRFR, GDAP1, BICD2, EMILIN1, MYH7, ARHGAP19, PNPLA6, TRPV4, TUBA4A, GNB4, FDXR, HINT1, GIPC1, COX18, SLC12A6, ABCD1, JAG2, VWA1, SLC5A6, SPG11, FBLN5, RILPL1,
SPTLC2, PRX, LMNA, MAPT, HSPB1, MTTP, ANO5, MME, SPTAN1, MATR3, DHTKD1, GJB1, FLNC, PMP22, BAG3, AIFM1, LRP12, IBA57, HSPB8, SBF2, NEFL, SARDH, SNUPN, MFN2, BSCL2,
RAB7A, NDRG1, REEP1, NUTM2B-AS1, CHCHD10, GMPPB, DES, SCYL1, PLEC, CPT1C, DNM2, MPZ, HSPB3, EXTL3, GARS1, MORC2, RTN2, TCAP, HARS1, FKTN, VHL

Gene list: HP_DISTAL_LOWER_LIMB_MUSCLE_WEAKNESS
Distal lower limb muscle weakness. Reduced strength of the distal musculature of the legs. [https://orcid.org/0000-0002-0736-9199]
Exact source: HP:0009053
